# annular pancreas

Organism: Mus musculus
Source: Rat Genome Database disease ontology annotations
Evidence codes: IAGP association of genotype and phenotype

A pancreas disease characterized by autosomal dominant inheritance of the annular pancreas (head of the pancreas forming a ring around the second portion of the duodenum) and duodenal stenosis.

Genes annotated directly (2):
- Gdf1 (growth differentiation factor 1): IAGP from MouseDO
- Ihh (Indian hedgehog): IAGP from MouseDO

Identifier: DOID:0060850
Parent terms: is a pancreas disease
